Organism: Homo sapiens
Source: miEAA, GO Annotations indirect mature

microRNAs (52):
- hsa-miR-101-3p
- hsa-miR-103a-3p
- hsa-miR-107
- hsa-miR-1202
- hsa-miR-1238-3p
- hsa-miR-1283
- hsa-miR-135b-3p
- hsa-miR-155-3p
- hsa-miR-15a-5p
- hsa-miR-15b-5p
- hsa-miR-16-5p
- hsa-miR-1910-5p
- hsa-miR-193b-3p
- hsa-miR-195-5p
- hsa-miR-203a-3p
- hsa-miR-205-5p
- hsa-miR-222-3p
- hsa-miR-26b-5p
- hsa-miR-30a-5p
- hsa-miR-3174
- hsa-miR-335-5p
- hsa-miR-3614-3p
- hsa-miR-3674
- hsa-miR-3929
- hsa-miR-3972
- hsa-miR-424-5p
- hsa-miR-4282
- hsa-miR-4317
- hsa-miR-4438
- hsa-miR-4478
- hsa-miR-4667-3p
- hsa-miR-497-5p
- hsa-miR-5006-5p
- hsa-miR-5680
- hsa-miR-5697
- hsa-miR-582-5p
- hsa-miR-6072
- hsa-miR-6073
- hsa-miR-6504-3p
- hsa-miR-656-3p
- hsa-miR-670-3p
- hsa-miR-6758-3p
- hsa-miR-6771-3p
- hsa-miR-6794-3p
- hsa-miR-6806-5p
- hsa-miR-6837-3p
- hsa-miR-6838-5p
- hsa-miR-6887-3p
- hsa-miR-6891-3p
- hsa-miR-921
- hsa-miR-92a-3p
- hsa-miR-92b-3p

microRNA set: negative regulation of nitrosative stress-induced intrinsic apoptotic signaling pathway (GO:1905259)
